# Tbx3 (T-box 3)

Organism: Mus musculus
Source: DoRothEA, low-confidence levels D and E
Confidence scale: A (highest, curated) to E (lowest, predicted from motifs or co-expression)

Confidence E, negative mode of regulation (553):
Abcd4, Accs, Acot7, Acss2, Acvrl1, Adad1, Adamts16, Adamts3, Adgrb2, Adgrf5, Adgrl2, Afap1l2, Agfg2, Agpat1, Agtr1a, Agtr1b, Ahctf1, Ahcyl2, Aif1l, Als2cl, Ankef1, Ankib1, Ankrd13a, Ankrd23, Ankrd66,
Ano3, Ano4, Antxr1, Anxa3, Apc, Aplnr, Aqp7, Ar, Arf3, Arhgap31, Arhgap44, Arhgap9, Arhgef12, Arhgef3, Asb12, Ass1, Atf7ip2, Atg101, Atp6v0d1, Atp6v1h, AU021092, AU040320, Avil, AY761185, B3galt5,
Bahd1, Bcl11a, Bcl6b, Bhlhe23, Bmp2k, Bmp7, Bod1, Brsk1, Btbd2, Btnl9, C130074G19Rik, Cabp4, Cacna1b, Cacnb2, Caln1, Capn3, Caskin2, Casq1, Ccdc117, Cd300lg, Cd36, Cdc25b, Cdc6, Cdh5, Cdk9,
Cdkn1a, Cdx2, Cdyl, Cebpb, Celf3, Celsr3, Cenpc1, Ces4a, Cfap45, Chchd2l2, Chrdl2, Chrm1, Chrnb1, Chst7, Cisd1, Ckm, Clcnka, Clcnkb, Clec14a, Clic5, Clock, Cmtm4, Cnih4, Cntnap3, Col14a1,
Coq8a, Cpsf4, Cpz, Cracr2b, Csdc2, Csrnp3, Cst3, Cst5, Ctxn1, Ctxn2, Cul3, Cuzd1, Cyp26c1, Cyp39a1, Cyth3, D630003M21Rik, Dapk1, Ddx11, Ddx55, Defa17, Defa2, Defa20, Defa21, Defa22, Defa23,
Defa24, Defa25, Defa26, Defa27, Defa28, Defa29, Defa3, Defa30, Defa31, Defa32, Defa33, Defa34, Defa35, Defa36, Defa37, Defa38, Defa39, Defa40, Defa41, Defa42, Defa43, Defa5, Dennd5a, Dhrs4, Dlc1,
Dock11, Dock5, Dock6, Dst, Dyrk2, Ebf3, Edc3, Ednrb, Eef1g, Efnb1, Efnb2, Eif3b, Ell, Eln, Eloc, Eme2, Eml2, Enah, Enho, Enox2, Epas1, Epb41l4b, Ephb4, Etf1, Etnk2,
Ets1, Etv6, Exoc6, Fam89a, Farsa, Fbxl16, Fgd1, Fgd2, Fgf8, Fhl1, Fhod3, Fkbp10, Fkrp, Fn3k, Fnip2, Folr2, Foxd4, Foxf1, Fstl1, Fut1, Fzd4, Gas7, Gba1, Gdpd1, Gfi1,
Gfod1, Gimap6, Gimap7, Git2, Glipr2, Glra4, Gnai1, Got2, Gpbp1l1, Gpm6b, Gpr20, Grik4, Grin2a, Grm4, Grwd1, Gstm7, Has2, Hdac9, Heg1, Hmgb1, Hnf4g, Homer3, Hsd17b1, Igf2, Igfbp5,
Igsf8, Inha, Ipo13, Irak3, Itga6, Itpka, Jpt2, Kank2, Kank4, Kcne1, Kctd11, Kctd15, Kdelr1, Kdelr3, Kdm2a, Kdr, Kif17, Kifbp, Kirrel1, Klhl25, Klk13, Klk6, Kmt5a, Krit1, Lama2,
Lcn10, Lcn6, Ldha, Lgi4, Lgr6, Lilra5, Lilra6, Lmnb2, Lmntd1, Loxl2, Lrit3, Lrrc23, Lrrc8c, Ly6e, Lysmd3, Maea, Mamstr, Map3k3, Matn4, Mcub, Mdga1, Mea1, Med16, Mef2d, Miga2,
Mllt11, Mllt3, Mlph, Mmd2, Mme, Mob3c, Mobp, Msh6, Mylk, Myo15a, Nccrp1, Ncdn, Ndufaf6, Nek3, Nes, Nfatc4, Nherf2, Nhs, Nisch, Nlgn2, Nova2, Npnt, Nrg2, Nup37, Nupr2,
Obsl1, Olfm1, Oprk1, Or10v1, Or1m1, Or5an1, Or5an10, Or5an11, Or5an1b, Or5an1c, Or5an9, Or7a36, Or7a38, Or7a40, Or7a42, Or7c70, Or7d10, Or7d11, Or7d9, Or7e173, Or7e174, Or7e175, Or7e176, Or7e177, Or7g12,
Or7g17, Or7g19, Or7g25, Or7g31, Or7g34, P2ry1, Pafah2, Palm, Parpbp, Parvg, Pcdh1, Pde3b, Pde4c, Pde4d, Pdgfra, Pdk2, Pdk3, Pdp1, Pdss1, Pfkfb4, Pgghg, Phf23, Phip, Phldb1, Phlpp1,
Pik3cd, Pira2, Pirb, Pkd1l2, Pkmyt1, Plec, Plekhg2, Plekhh3, Plin5, Plxna1, Plxnb1, Plxnd1, Pmp22, Pnpla6, Podxl, Polr1b, Porcn, Ppp1r13b, Ppp1r36, Ppp1r37, Ppp2r3a, Prex1, Prkar2b, Prkd2, Prkg1,
Prmt8, Prps1, Prps1l3, Prr14, Prr16, Prr29, Prrc2a, Prss51, Prtg, Psca, Psma1, Psmg1, Psph, Ptcd1, Ptprb, Pwwp2a, Rab38, Rab4b, Rab5if, Rad51d, Rai1, Rai2, Rarres1, Rasgrf2, Rbpj,
Rdh5, Rflnb, Rhoc, Rnd3, Robo3, Rps9, Rrbp1, Rtl4, Runx1t1, Scart1, Scube2, Sdad1, Sdhb, Sdr42e1, Sec16a, Sec22c, Selenop, Sema3b, Sema3g, Sema4b, Sema6d, Septin12, Serpinb6a, Serpinb6b, Serpinb6c,
Serpinb6d, Serpinb6e, Sh2d3c, Sh3bp4, Shank3, Shc1, She, Sigirr, Slc12a1, Slc13a4, Slc17a7, Slc22a12, Slc22a7, Slc25a27, Slc25a28, Slc27a2, Slc2a10, Slc35g3, Slc66a1, Slc75a1, Slit2, Smad6, Smc4, Smim17, Smim22,
Smpd1, Sms, Socs2, Sox9, Spdye4a, Spdye4b, Specc1, Spin2d, Spin2e, Spin2f, Spin2g, Spmip9, Spn, Spns2, Spry2, Sptan1, Sptbn1, Srf, Ssty1, Ssty2, St3gal5, Stoml1, Syde1, Syk, Synj1,
Syt2, Syt7, Tanc1, Taok1, Tas2r104, Tas2r105, Tas2r106, Tas2r107, Tas2r114, Tbx2, Tbx5, Tceal8, Tead1, Tek, Tfr2, Tgfb1, Tgif2, Thop1, Tinagl1, Tjp1, Tmed1, Tmem100, Tmem115, Tmem181a, Tnfrsf19,
Tnnc2, Tns4, Tob1, Trappc10, Trappc5, Treml1, Trh, Trim72, Trmt44, Trp53, Trp73, Trpc5, Trpv2, Tsen2, Tspan9, Tspoap1, Tubgcp4, Tyr, Ubap1, Ube2c, Unc5c, Upf2, Usp2, Usp54, Uspl1,
Vps11, Vsig10l, Vsir, Wdr45, Wdr6, Wfdc2, Wnt6, Yap1, Ywhab, Zbtb46, Zbtb5, Zdhhc8, Zeb1, Zfp36, Zfp420, Zfp445, Zfp558, Zfp580, Zfp646, Zfp668, Zfp697, Zfp804b, Zfp853, Zfp974, Zmiz1,
Zmynd11, Zscan29, Zyx
